# development of primary sexual characteristics

Organism: Bos taurus
Source: Gene Ontology annotations
Aspect: biological process
Evidence codes: IEA electronic annotation

The process whose specific outcome is the progression of the primary sexual characteristics over time, from their formation to the mature structures. The primary sexual characteristics are the testes in males and the ovaries in females and they develop in response to sex hormone secretion.

Genes annotated directly (1):
- CBX2 (chromobox 2): involved in, IEA

Further genes annotated to more specific terms (75):
- A0A3Q1LHS9
- A0A3Q1LPJ9
- ACE (angiotensin I converting enzyme)
- ADAM18 (ADAM metallopeptidase domain 18)
- ADAM2 (ADAM metallopeptidase domain 2)
- ADAM3A
- ADGRG1 (adhesion G protein-coupled receptor G1)
- AMH (anti-Mullerian hormone)
- ANG (angiogenin, ribonuclease, RNase A family, 5)
- BMPR1B (bone morphogenetic protein receptor type 1B)
- C24H18orf63 (chromosome 24 C18orf63 homolog)
- CCDC182 (coiled-coil domain containing 182)
- CEBPB (CCAAT enhancer binding protein beta)
- COL9A3 (collagen type IX alpha 3 chain)
- CYP19A1 (cytochrome P450 family 19 subfamily A member 1)
- DMRT1 (doublesex and mab-3 related transcription factor 1)
- DNAAF11 (dynein axonemal assembly factor 11)
- EIF2B2 (eukaryotic translation initiation factor 2B subunit beta)
- EIF2B4 (eukaryotic translation initiation factor 2B subunit delta)
- EIF2B5 (eukaryotic translation initiation factor 2B subunit epsilon)
- FOXL2 (forkhead box L2)
- FSHB (follicle stimulating hormone subunit beta)
- FSHR (follicle stimulating hormone receptor)
- G5E622
- G5E6C5
- GATA1 (GATA binding protein 1)
- GATA3 (GATA binding protein 3)
- GATA4 (GATA binding protein 4)
- GATA6 (GATA binding protein 6)
- GJA1 (gap junction protein alpha 1)
- HYAL3 (hyaluronidase 3)
- INHBA (inhibin subunit beta A)
- IRX5 (iroquois homeobox 5)
- KIT (KIT proto-oncogene, receptor tyrosine kinase)
- LHB (luteinizing hormone subunit beta)
- LHCGR (luteinizing hormone/choriogonadotropin receptor)
- LOC100126230 (JY-1)
- LOC100299732 (testis-expressed protein 19.2)
- LOC100847151
- LOC101910148 (disintegrin and metalloproteinase domain-containing protein 1a)
- LOC112442047
- LOC112442048
- LOC112445787 (disintegrin and metalloproteinase domain-containing protein 1a-like)
- LOC112447767 (disintegrin and metalloproteinase domain-containing protein 20-like)
- LRP2 (LDL receptor related protein 2)
- NANOG (Nanog homeobox)
- NKX3-1 (NK3 homeobox 1)
- NPPC (natriuretic peptide C)
- NR0B1 (nuclear receptor subfamily 0 group B member 1)
- NR2F2 (nuclear receptor subfamily 2 group F member 2)
- NR5A1 (nuclear receptor subfamily 5 group A member 1)
- NRIP1 (nuclear receptor interacting protein 1)
- NUP107 (nucleoporin 107)
- PTGS2 (prostaglandin-endoperoxide synthase 2)
- PTPRN (protein tyrosine phosphatase receptor type N)
- QSOX2 (quiescin sulfhydryl oxidase 2)
- RAB13 (RAB13, member RAS oncogene family)
- REN (renin)
- SALL1 (spalt like transcription factor 1)
- SCX (scleraxis bHLH transcription factor)
- SIX4 (SIX homeobox 4)
- SOD1 (superoxide dismutase 1)
- SOX9 (SRY-box transcription factor 9)
- SRD5A1 (steroid 5 alpha-reductase 1)
- SRD5A2 (steroid 5 alpha-reductase 2)
- STAT5A (signal transducer and activator of transcription 5A)
- STAT5B (signal transducer and activator of transcription 5B)
- TCF21 (transcription factor 21)
- TFAP2C (transcription factor AP-2 gamma)
- UTS2R (urotensin 2 receptor)
- WNT2B (Wnt family member 2B)
- WNT4 (Wnt family member 4)
- WNT5A (Wnt family member 5A)
- WT1 (WT1 transcription factor)
- ZFP42 (ZFP42 zinc finger protein)

Identifier: GO:0045137
Parent terms: is a developmental process involved in reproduction; part of multicellular organism development; part of sex differentiation
Child terms with annotated genes: gonad development (75); development of primary female sexual characteristics (31); development of primary male sexual characteristics (48)
